GO term: calcium ion-transporting ATPase complex
Species: Bos taurus
Database: Gene Ontology annotations
Description: Protein complex that carries out the reaction: ATP + H2O + Ca2+(out) = ADP + phosphate + Ca2+(in).
Identifier: GO:0090534
Parent terms: is a cation-transporting ATPase complex
Aspect: cellular component
Evidence codes: IEA electronic annotation

Genes annotated directly (1):
- PLN (phospholamban): part of, IEA
